ZNF12 (zinc finger protein 12)
Homo sapiens, ChEA3 tissue library, hematopoietic

Content: genes co-expressed with the factor in samples of this tissue

Co-expressed genes (300):
RP11-643N23.2 PSAT1P1 RP11-10E6.1 TET1P1 RP11-382H24.2 GAPDHP54 VN1R110P GLOD5 DYNLL1P7 AC087650.1 ENSAP2 TOX2 SLC71A3P GOLGA2P9 NSUN5 HSPE1P4 SLC26A8 MASP1 HMGB1P1 SULT1C2 TMEM184A NAA30 TMC4 RPL27AP8 PSAPL1
NUDT22 CLEC3A ALS2CL RPL5P17 SNRPCP13 IZUMO1 HNRNPA1P23 FER1L5 PRDM15 RP11-425L10.1 RP3-437C15.1 AP006285.1 AP006285.2 CTA-276O3.4 PABPC1P11 CABP4 RP11-307L3.2 ATG9B TMEM191C CLEC2B ZNF853 FILIP1 RHOJ AP5S1 AC107983.4
CDH3 UPK1A ZNF771 EEF1A1P17 SCARB1 BTBD19 TBC1D17 SUMO1P4 USP6 SLC7A5P2 PPP1R10 AC026271.5 SHLD2P3 RPL34P34 CARMIL2 MYADML AC004813.1 RP11-798K23.3 OR2X1P ZNF556 AQP5 OFD1P7Y RANBP17 TEKTIP1 HSPA8P1
TMX3 EIF1P6 ADCY1 TAS2R20 UHRF2 C18orf63 NPM1P6 RP11-553P9.1 ZNF577 AC018738.2 RP11-1E1.2 MSANTD1 ARL11 RP11-619A10.1 ACOT4 FNDC9 NLRP2 RP11-797J4.1 HMGB1P20 MORC2 MTO1 RP11-603B24.1 RP11-597D13.7 FKBP1AP3 CTB-161M19.1
SYT12 ADAM5 EPHA10 HYKK RP11-777B9.5 ZNF20 PIGK RPL36P20 KIF6 SERPINB11 AC092835.2 RP4-569D19.5 AC092646.1 ANKRD27 CYTH3 ARMC5 ZNF641 HMGB1P7 BNIP3P26 RP1-206D15.5 SULT1B1 TLE4 SLC60A1 FSBP SFXN2
SPINK1 COA5 ARIH1 POFUT4 SLC16A14 FAM90A12 KLHL27 AC007318.5 F2R CACNA1D FUT6 ERCC5 FADS3 ACTBP2 SLC13A5 DNM1P46 RP11-694O4.1 TSSK3 HMGB1P8 HMGN1P20 CHRDL2 RPS3AP49 CH17-60O17.6 TMED3 CHM
PAXIP1 TAF4B ARHGEF9 KRT18P26 ST18 AC074141.1 FUT8 CNOT2 ST6GAL2 MMP13 SLC2A4 RP11-82H13.2 RP11-864N7.2 PKP2 RP11-24B13.2 TF PXDNL OR10A4 RENBP EBLN2 ZNF217 GSTM3P2 EEF1A1P14 AGMO CTD-2218G20.1
HEPACAM COLEC12 HLA-F RPL7P32 PRR5-ARHGAP8 RPL23AP2 MSX1 AC006386.1 AC012005.1 NME6 TTYH3 PROX2 RP11-75A5.1 BTBD9 KIAA1191 RP11-373F14.2 RP1-138A5.2 RP11-726G23.8 RP1-232L24.5 CH17-223I5.7 KRTAP5-14P ELOCP5 MIXL1 DUX4L12 CYP3A137P
SLC25A1P2 RP11-485B17.12 RP1-37N7.7 RP11-105L10.1 TRAPPC2P9 CTC-457E21.7 AC063956.1 AC063956.2 CTD-2579N5.4 GU182354.3 CH17-184J24.5 ELOCP13 RP13-177J6.1 RP13-177J6.2 AC010154.2 RP11-483E23.12 RP11-536P16.11 RP11-790L1.3 RP11-627K11.5 FXYD6P3 TSPY21P AC087651.1 AC005042.1 AC006499.9 AC007322.5
AC008622.1 AC008641.1 AC011380.1 AC012363.1 AC016734.1 AC018902.1 AC022210.1 AC026449.1 AC055866.1 AC069499.1 AC073130.2 AC091304.1 AC098784.1 AC104581.1 AC105009.1 AC126407.1 AL049872.1 AL138751.1 AL158839.1 AL356135.1 AP001888.1 CR759815.1 CR847794.1 CT476828.15 CT476828.7
CT476828.8 CTD-2031P19.4 GU182354.5 GU182358.3 HCG19P IGHD1-1 IGHD1-14 IGHD1-20 IGHD1-26 IGHD1-7 IGHD1OR15-1A IGHD1OR15-1B IGHD2-21 IGHD4-11 IGHD4-17 IGHD4-23 IGHD4-4 IGHD4OR15-4A IGHD4OR15-4B IGHD5-12 IGHD5-18 IGHD5-24 IGHD5-5 IGHD5OR15-5A IGHD5OR15-5B
IGHD6-13 IGHD6-19 IGHD6-25 IGHD6-6 IGHD7-27 IGHV1OR16-2 IGHVIII-22-2 KRT18P53 NMTRS-TGA3-1 RP1-66C13.2 RP11-145M9.2 RP11-157B13.10 RP11-23E10.5 RP11-324E6.8 RP11-395E19.5 RP11-432M8.4 RP11-435I10.6 RP11-467N20.8 RP11-552E4.4 RP6-166C19.17 RP6-166C19.18 RP6-166C19.20 RP6-166C19.23 RPL41P5 TRBD1
